Phenotype: normal oleoyl-CoA ligase activity
Species: Schizosaccharomyces pombe
Database: PomBase single-locus phenotype annotations
Description: A molecular function phenotype in which the observed rate of oleoyl-CoA ligase activity is normal (i.e. indistinguishable from wild type).
Identifier: FYPO:0001296
Synonyms: normal oleoyl-CoA synthetase activity
Parent terms: is a normal catalytic activity

Genes whose perturbation gives this phenotype (1):
- lcf2 (long-chain-fatty-acid-CoA ligase): lcf2delta (deletion, Enzyme assay data) PMID:18071249
